Organism: Aspergillus nidulans FGSC A4
Source: Gene Ontology annotations
Aspect: biological process
Evidence codes: IBA biological aspect of ancestor; IEA electronic annotation

Genes annotated directly: involved in, IEA (9):
- ANIA_09108 (indoleamine 2,3-dioxygenase family protein)
- ANIA_10146 (uncharacterized protein)
- ANIA_01271 (arylformamidase)
- ANIA_11053 (uncharacterized protein)
- ANIA_01054 (uncharacterized protein)
- BNA1
- ANIA_05060 (uncharacterized protein)
- ANIA_05068 (uncharacterized protein)
- bna4 (kynurenine 3-monooxygenase)

Genes annotated directly: involved in, IBA; IEA (4):
bna5-1 ANIA_01858 ANIA_02509 bna5-2

GO term: L-tryptophan catabolic process
The chemical reactions and pathways resulting in the breakdown of L-tryptophan.
Identifier: GO:0006569
Synonyms: tryptophan breakdown; tryptophan catabolism; tryptophan degradation
Parent terms: is a amino acid catabolic process; is a aromatic amino acid catabolic process; is a indole-containing compound catabolic process; is a proteinogenic amino acid catabolic process
